Organism: Homo sapiens
Source: Enrichr library Enrichr Users Contributed Lists 2020
Set type: gene lists contributed by users
Resource: https://maayanlab.cloud/Enrichr

Genes (22):
RIPK2, CD40LG, SARM1, ATF1, TRAF6, BCL10, LCP2, TGFB1, CRADD, TAP2, CD180, BCL2L12, GMEB2, CD53, CARD11, TRAF3, C5AR1, GATA3, SLC3A2, PDE4B, BLNK, DAP

Set: Inflammatory genes with most significant isoform switches in INOCA women compared to healthy controls.
